Organism: Mus musculus
Source: Alliance of Genome Resources curated wild-type expression
Aspect: anatomical structure

Genes expressed here (26):
- Amhr2 (anti-Mullerian hormone type 2 receptor): (TS22, RNA in situ) PMID:12368913; (TS22, RNA in situ) PMID:9790192; 2 more
- Col6a1 (collagen, type VI, alpha 1): (TS20, RNA in situ) PMID:17452023
- Ddit4 (DNA-damage-inducible transcript 4): (TS20, RNA in situ) PMID:22797524
- Emid1 (EMI domain containing 1): (TS22, RNA in situ) PMID:10322635
- Emx2 (empty spiracles homeobox 2): (TS21, RNA in situ) PMID:9453363
- Esr1 (estrogen receptor 1 (alpha)): (TS20, immunohistochemistry) PMID:37335379
- Hoxb7 (homeobox B7): (TS22, RNA in situ) PMID:1983116
- Hoxc10 (homeobox C10): (TS22, RNA in situ) PMID:9510030
- Hoxc11 (homeobox C11): (TS22, RNA in situ) PMID:9510030
- Lamb1 (laminin B1): (TS20, RNA in situ) PMID:17452023
- Lef1 (lymphoid enhancer binding factor 1): (TS22, RNA in situ) PMID:8223271
- Lhx1 (LIM homeobox protein 1): (TS22, knock-in reporter) PMID:14695376; (TS21, knock-in reporter) PMID:14695376; 2 more
- Mmp2 (matrix metallopeptidase 2): (TS21, RNA in situ) PMID:11880357
- Pax2 (paired box 2): (TS21, immunohistochemistry) PMID:29100091; (TS23, immunohistochemistry) PMID:17435047; 1 more
- Pbx1 (pre B cell leukemia homeobox 1): (TS22, immunohistochemistry) PMID:11118899
- Ror2 (receptor tyrosine kinase-like orphan receptor 2): (TS20, RNA in situ) PMID:24753105
- Smad1 (SMAD family member 1): (TS20, immunohistochemistry) PMID:15993878
- Smad5 (SMAD family member 5): (TS20, immunohistochemistry) PMID:15993878
- Smad9 (SMAD family member 9): (TS20, immunohistochemistry) PMID:15993878
- Smoc2 (SPARC related modular calcium binding 2): (TS20, RNA in situ) PMID:19842175; (TS22, RNA in situ) PMID:19842175
- Sp7 (Sp7 transcription factor 7): (TS22, immunohistochemistry) PMID:30061417; (TS23, knock-in reporter) PMID:30061417; 3 more
- Spint2 (serine protease inhibitor, Kunitz type 2): (TS20, RNA in situ) PMID:17452023
- Tcf7 (transcription factor 7, T cell specific): (TS22, RNA in situ) PMID:8223271
- Uchl1 (ubiquitin carboxy-terminal hydrolase L1): (TS22, immunohistochemistry) PMID:14562616
- Wif1 (Wnt inhibitory factor 1): (TS21, RNA in situ) PMID:24362065; (TS22, RNA in situ) PMID:24362065
- Wnt7b (WNT family member 7B): (TS20, RNA in situ) PMID:17452023

Further genes annotated to more specific terms (161):
Zeb2, Bacc1, Hoxb8, Fgf15, Vgll3, Carhsp1, Sbspon, Paics, Pdgfa, Trim47, P4ha1, Gja1, Prss23, Tcn2, Dnajc15, Igfbp2, Npnt, Wnt7a, Gtf2f1, Kdm1a, Htra1, Pbx2, Arpc1b, Itga9, Gpd1,
Smu1, Edf1, Sox17, Mfap1b, Riok2, Kcnab1, Arl1, Cnbp, Slc27a2, Trim35, Cd24a, Lgals1, Efna1, Tgfb2, Fbn2, Meis1, Fam53a, Tmem100, Elavl1, Mtch2, Wnt4, Stc1, Cdh4, Loxl1, Egfl6,
Fbxo30, Pcnt, Lbx2, Dlx5, Mtap, Jag1, Wnt5a, Cdh11, Spry2, Psd2, Iqcm, Dnmt1, Tubb5, Poldip2, Adamts5, Meg3, Nuf2, Enc1, Cthrc1, Tdrkh, Col13a1, Mbtps1, Col18a1, Ddr2, Fyttd1,
Sema5a, Aspn, Id1, Clp1, Mfap4, Hs3st3b1, Csrp1, Col3a1, Hoxa10, Elob, Gng2, Mybpc1, C1qbp, Pcyox1, Nfib, Nts, Lrrc40, Col9a1, Npy, Aldh1a2, Fus, Sparc, Gfra1, Nphp1, Atp5mc1,
S1pr3, Fst, Usf1, Cdkn1a, Ncbp2, Pgam1, Canx, Ywhab, Msx2, Iqgap2, Rad23b, Ano1, Actc1, Ace2, Lix1l, Pcdh19, Dkk1, Tgfbr1, Niban1, Prickle2, Ndufa11, C1qa, Sfrp5, Tshz3, Upk3a,
Myo15b, Phlda2, Cbln4, Nusap1, Emilin1, Map1b, Svopl, Egr1, Lgr5, C4b, Apcdd1, Smarca5, Tbx2, Tgfbi, Dag1, Col23a1, Sae1, Cd2ap, Limd2, Prdm1, Kpna2, Cyp51, Snrnp70, Prpf19, Nampt,
Psme3, Pdgfra, Papss2, Slc3a1, Rhoa, Ltbp1, Akr1c12, Lhx1os, Dnm3os, Usp39, Sfrp2

Structure: paramesonephric duct of male
The paramesonephric duct of male (pnd) (syn: Mullerian duct of male) (TS:20-TS:24 in males). Paired epithelial ducts which develop laterally adjacent to the nephric ducts in the anterior mesonephros and extend caudally down the rostro-caudal length of the nephric ducts to terminate at the urogenital sinus/pelvic urethra. Part of the reproductive system. They connect at the caudal end, to the dorsal, anterior urogenital sinus (caudal urogenital sinus) at the urogenital sinus ridge at TS:21, crossing over the nephric ducts, such that they connect to the urethra medially, with the nephric ducts located on either side.  The ducts are marked by Cdh1 and Pax2. They are comprised of epithelium and mesenchyme of paramesonephric duct of female. The epithelium is marked by Cdh1 and Pax2. Derives from the paramesonephric duct (syn: Mullerian duct, TS:19). In males from TS:22, the ducts begin to degenerate with only remnants of the ducts present at TS:24 in males.
Identifier: EMAPA:35661
Parent terms: is a paramesonephric duct; part of male reproductive system
Child terms with annotated genes: paramesonephric duct of male, mesonephric portion (144); degenerating mesonephric portion of male paramesonephric duct (10); paramesonephric duct of male, rest of (79); degenerating rest of paramesonephric duct of male (7); epithelium of paramesonephric duct of male (12); mesenchyme of paramesonephric duct of male (26)
